PIK3CD
Homo sapiens, Harmonizome dataset KEA Substrates of Kinases

phosphatidylinositol-4,5-bisphosphate 3-kinase, catalytic subunit delta. Phosphoinositide 3-kinases (PI3Ks) phosphorylate inositol lipids and are involved in the immune response. The protein encoded by this gene is a class I PI3K found primarily in leukocytes. Like other class I PI3Ks (p110-alpha p110-beta, and p110-gamma), the encoded protein binds p85 adapter proteins and GTP-bound RAS. However, unlike the other class I PI3Ks, this protein phosphorylates itself, not p85 protein.[provided by RefSeq, Jul 2010] (NCBI Entrez Gene Database, 5293)

Link: http://www.ncbi.nlm.nih.gov/gene/5293
Set type: kinase
Association: substrate-kinase associations from low-throughput or high-throughput phosphoproteomics data
Measurement: association by data aggregation

Genes (15):
- ASCC2 (activating signal cointegrator 1 complex subunit 2)
- BTK (Bruton tyrosine kinase)
- ERAS (ES cell expressed Ras)
- HRAS (HRas proto-oncogene, GTPase)
- IL3 (interleukin 3)
- IL4 (interleukin 4)
- IRS2 (insulin receptor substrate 2)
- KITLG (KIT ligand)
- MCRIP2 (MAPK regulated corepressor interacting protein 2)
- PIK3CD (phosphatidylinositol-4,5-bisphosphate 3-kinase catalytic subunit delta)
- PIK3R1 (phosphoinositide-3-kinase regulatory subunit 1)
- PIK3R2 (phosphoinositide-3-kinase regulatory subunit 2)
- RALY (RALY heterogeneous nuclear ribonucleoprotein)
- RPS6KB1 (ribosomal protein S6 kinase B1)
- TNPO2 (transportin 2)
